XPO1
Homo sapiens, miEAA, NPInter precursor

microRNAs (10):
- hsa-mir-137
- hsa-mir-150
- hsa-mir-181c
- hsa-mir-181d
- hsa-mir-191
- hsa-mir-210
- hsa-mir-216b
- hsa-mir-32
- hsa-mir-6807
- hsa-mir-98
